scotoma
Homo sapiens, Rat Genome Database disease ontology annotations

A localized defect in the visual field bordered by an area of normal vision. This occurs with a variety of EYE DISEASES (e.g., RETINAL DISEASES and GLAUCOMA); OPTIC NERVE DISEASES, and other conditions.

Identifier: DOID:9335
Synonyms: altitudinal scotoma; arcuate scotoma; Bjerrum Scotoma; Bjerrum Scotomas; blind spot area scotoma; Central Scotoma
Parent terms: is a eye disease; is a Vision Disorders
Evidence codes: IAGP association of genotype and phenotype

Genes annotated directly (6):
- ABCA4 (ATP binding cassette subfamily A member 4): IAGP from ClinVar PMID:10958763
- COL4A4 (collagen type IV alpha 4 chain): IAGP from ClinVar PMID:12028435
- EYS (EGF-like photoreceptor maintenance factor): IAGP from ClinVar PMID:25741868
- MT-ND4 (mitochondrially encoded NADH dehydrogenase 4): IAGP from ClinVar PMID:25741868
- NADK2 (NAD kinase 2, mitochondrial): IAGP from ClinVar PMID:25741868
- OPA1 (OPA1 mitochondrial dynamin like GTPase): IAGP from ClinVar PMID:25741868
